Relations of Homo sapiens HCAR2 in MSigDB transcription factor motif sets, through Pathway Commons

HCAR2 has its expression controlled by CEBPA; ETS2; FOXA1; FOXF2; FOXJ1; FOXL1; FOXO1; FOXO4; LEF1; MEIS1; POU2F1; TEF; TP53.